Organism: Homo sapiens
Source: Enrichr library Rummagene kinases
Set type: gene sets mined from supplementary tables of open-access papers
Resource: https://rummagene.com/

Genes (40):
- BMP6 (bone morphogenetic protein 6)
- BCAR3 (BCAR3 adaptor protein, NSP family member)
- AREG (amphiregulin)
- AKR7L (aldo-keto reductase family 7 like (gene/pseudogene))
- C8G (complement C8 gamma chain)
- ALCAM (activated leukocyte cell adhesion molecule)
- ADAM9 (ADAM metallopeptidase domain 9)
- AMN (amnion associated transmembrane protein)
- AK1 (adenylate kinase 1)
- BRF1 (BRF1 general transcription factor IIIB subunit)
- BPI (bactericidal permeability increasing protein)
- APCS (amyloid P component, serum)
- AKR7A2 (aldo-keto reductase family 7 member A2)
- ACP1 (acid phosphatase 1)
- BSG (basigin (Ok blood group))
- BCAM (basal cell adhesion molecule (Lutheran blood group))
- AURKB (aurora kinase B)
- AIMP1 (aminoacyl tRNA synthetase complex interacting multifunctional protein 1)
- AMH (anti-Mullerian hormone)
- ANXA6 (annexin A6)
- C6 (complement C6)
- ACP5 (acid phosphatase 5, tartrate resistant)
- ANGPTL4 (angiopoietin like 4)
- C1QBP (complement C1q binding protein)
- ADSL (adenylosuccinate lyase)
- ACE2 (angiotensin converting enzyme 2)
- C8B (complement C8 beta chain)
- BCL2A1 (BCL2 related protein A1)
- ANG (angiogenin)
- ATP5F1B (ATP synthase F1 subunit beta)
- AKR7A3 (aldo-keto reductase family 7 member A3)
- C1S (complement C1s)
- ACVRL1 (activin A receptor like type 1)
- APOE (apolipoprotein E)
- C8A (complement C8 alpha chain)
- AIF1 (allograft inflammatory factor 1)
- CA13 (carbonic anhydrase 13)
- BMP10 (bone morphogenetic protein 10)
- APOD (apolipoprotein D)
- AIP (AHR interacting HSP90 co-chaperone)

Gene set: PMC3977183-supp M113.032136 mcp.M113.032136-3.pdf-2-ABL2 ABL2
Study: PMC3977183
